iModulon: AhrC – Arginine iModulon
Species: Bacillus subtilis 168
Database: iModulonDB, dataset nicolas
Regulator: AhrC  and  YlxR
Function: Uptake and biosynthesis of arginine
Category: Amino Acids
Overlap with the known regulon: precision 67%, recall 100%
Method: independent component analysis of an RNA expression compendium
Expression variance explained: 1.50%

Member genes:
- argH (BSU_29440): argininosuccinate lyase [Amino acid transport and metabolism]
- argC (BSU_11190): N-acetyl-g-glutamyl-phosphate reductase [Amino acid transport and metabolism]
- argJ (BSU_11200): N-acetylglutamate synthase [Amino acid transport and metabolism]
- argB (BSU_11210): N-acetylglutamate 5-phosphotransferase [Amino acid transport and metabolism]
- argD (BSU_11220): acetylornithine transaminase [Amino acid transport and metabolism]
- carA (BSU_11230): carbamoyl-phosphate transferase-arginine (subunit A) [Nucleotide transport and metabolism]
- carB (BSU_11240): carbamoyl-phosphate transferase-arginine (subunit B) [Amino acid transport and metabolism]
- argF (BSU_11250): ornithine carbamoyltransferase [Amino acid transport and metabolism]
- artR (BSU_23960): high affinity arginine [SW|ABC transporter ](ATP-binding protein)
- artQ (BSU_23970): high affinity arginine [SW|ABC transporter] (permease) [Amino acid transport and metabolism]
- S909 (new_2491949_2492028_c): intergenic region
- artP (BSU_23980): high affinity arginine [SW|ABC transporter] (ATP-binding protein) [Amino acid transport and metabolism]
- ytzD (BSU_29430): unknown
- argG (BSU_29450): argininosuccinate synthase, reversible [Amino acid transport and metabolism]
- S1118 (new_3014345_3014422_c): 5'UTR of argG
